Therapeutic Target Database, successful target

Drugs by highest clinical status
Approved: Omidenepag isopropyl (agonist); Iloprost (agonist); Mycophenolate mofetil (modulator); Dinoprostone (antagonist); Alprostadil (agonist)
Phase 4: LAROPIPRANT (inhibitor)
Phase 2: CP-533536 (agonist); Taprenepag (agonist); 16,16-dimethyl-PGE2 (agonist)
Phase 1: PF-4418948 (antagonist); TPST-1495
Clinical trial: PGF2alpha (agonist)
Patented: PMID25772215-Compound-US02014179750TG7-170 (antagonist); PMID25772215-Compound-WO2012177618M6 (antagonist); PMID25772215-Compound-EP2149552diaminopyrimidines (antagonist); PMID25772215-Compound-WO2012177618M4 (antagonist); PMID25772215-Compound-US02014179750TG8-15 (antagonist); PMID25772215-Compound-US02014179750M2 (antagonist); PMID25772215-Compound-US02014179750TG7-112-2 (antagonist); PMID25772215-Compound-WO2012177618M5 (antagonist); PMID25772215-Compound-US02014179750TG7-74 (antagonist); PMID25772215-Compound-US02014179750M1 (antagonist); PMID25772215-Compound-US02014179750TG6-10-1 (antagonist); PMID25772215-Compound-US02014179750TG6-129 (antagonist); PMID25772215-Compound-US02014179750TG7-76 (antagonist); PMID25772215-Compound-US02014179750M3 (antagonist); PMID25772215-Compound-EP20082149552C9 (antagonist); BUTAPROST (antagonist)
Terminated: ONO-8815Ly (agonist)
Investigative: AH13205 (agonist); TG4-155 (antagonist); R-65 (modulator); TG7-171 (antagonist); PMID20080612C1 (modulator (allosteric modulator)); PF-00212062 (antagonist); 19(R)-OH-PGE2 (agonist); ONO-AE-248 (agonist); 3-(2-cinnamylphenyl)acrylic acid (inhibitor); 3-(2-(4-methoxycinnamyl)phenyl)acrylic acid (inhibitor); isocarbacyclin (agonist); ONO-AE1-329 (agonist); 11-deoxy-PGE1 (agonist); 3-(2-((E)-3-phenylprop-1-enyl)phenyl)acrylic acid (inhibitor); 17-phenyl-omega-trinor-PGE2 (agonist); 3-(2-(naphthalen-2-ylmethyl)phenyl)acrylic acid (inhibitor); AH6809 (antagonist); cicaprost (agonist); butaprost (free acid form) (agonist); M&B 28767 (agonist); PGD2 (agonist); carbacyclin (agonist); U46619 (agonist)

Function: The activity of this receptor is mediated by G(s) proteins that stimulate adenylate cyclase. The subsequent raise in intracellular cAMP is responsible for the relaxing effect of this receptor on smooth muscle. Receptor for prostaglandin E2 (PGE2).
Class: GPCR rhodopsin
Synonyms: Prostanoid EP2 receptor; Prostaglandin E2 receptor EP2 subtype; PGE2 receptor EP2 subtype; PGE receptor, EP2 subtype; PGE receptor EP2 subtype; EP2 receptor
Gene: PTGER2
Target: Prostaglandin E2 receptor EP2 (PTGER2)
